# temporo-mandibular joint disc

Organism: Mus musculus
Source: Alliance of Genome Resources curated wild-type expression
Aspect: anatomical structure

Genes expressed here (6):
- Col1a1 (collagen, type I, alpha 1): (TS26, RNA in situ) PMID:22427063
- Zfp445 (zinc finger protein 445): (TS24, RNA in situ) PMID:19815519
- Gli2 (GLI-Kruppel family member GLI2): (TS24, RNA in situ) PMID:19815519
- Scx (scleraxis scleraxis bHLH transcription factor): (TS24, RNA in situ) PMID:22328578
- Pthlh (parathyroid hormone-like peptide): (TS27, knock-in reporter) PMID:38058151
- Smo (smoothened, frizzled class receptor): (TS24, RNA in situ) PMID:19815519

Identifier: EMAPA:38206
Parent terms: part of temporo-mandibular joint
